Relations of Homo sapiens RAB35 in MSigDB transcription factor motif sets, through Pathway Commons

RAB35 has its expression controlled by ESRRA; FOXA1; GTF2A1; GTF2A2; GTF3A; MAX; MYC; MYOG; NRF1; SF1; SP1; TCF3; TLX2; ZBTB14; ZEB1.